# CM-579

Organism: Homo sapiens
Source: Probes & Drugs

Targets (4):
- DNMT1 (DNA methyltransferase 1): biochemical pActivity 7.5
- DNMT3A (DNA methyltransferase 3 alpha): biochemical pActivity 7.04
- DNMT3B (DNA methyltransferase 3 beta): biochemical pActivity 6.0
- EHMT2 (euchromatic histone lysine methyltransferase 2): biochemical pActivity 7.8
